microRNA set: GO0006812 cation transport
Species: Mus musculus
Database: miEAA, miRWalk GO mature

microRNAs (24):
mmu-miR-205-5p, mmu-miR-9-5p, mmu-miR-124-3p, mmu-miR-136-5p, mmu-let-7b-5p, mmu-miR-758-3p, mmu-miR-190a-5p, mmu-miR-149-5p, mmu-miR-181a-5p, mmu-miR-24-3p, mmu-miR-34b-5p, mmu-miR-30e-5p, mmu-miR-26a-5p, mmu-miR-541-5p, mmu-miR-340-5p, mmu-miR-425-5p, mmu-miR-362-5p, mmu-miR-297a-5p, mmu-miR-223-3p, mmu-miR-15a-5p, mmu-miR-324-3p, mmu-miR-19b-3p, mmu-miR-7b-5p, mmu-miR-301b-3p
